Relations of Homo sapiens DCTN5 in MSigDB transcription factor motif sets, through Pathway Commons

DCTN5 has its expression controlled by AHR; ELK1; ETS1; ETV7; GABPA; GABPB1; GABPB2; NRF1.